Organism: Mus musculus
Source: MSigDB 2026.2.Mm, GO biological process

Members (12):
Slc1a1 Slc7a11 Nfe2l2 Gclc Gclm Hagh Gss Mgst2 Slc1a2 Cryaa Eif2ak3 Ggt1

Gene set: GOBP_GLUTATHIONE_BIOSYNTHETIC_PROCESS
glutathione biosynthetic process
Exact source: GO:0006750
